Pyrazines
Homo sapiens, Harmonizome dataset CTD Gene-Chemical Interactions

Link: http://ctdbase.org/detail.go?type=chem&acc=D011719
Set type: chemical
Association: gene-chemical associations by manual literature curation
Measurement: association by literature curation

Genes (9):
CHRNB2, CYP2E1, GSTM1, CHRNA4, PTGS2, GSTA1, MAPK3, PTGS1, MAPK1
